microRNA set: neuron death (GO:0070997)
Species: Mus musculus
Database: miEAA, GO Annotations indirect mature

microRNAs (44):
- mmu-miR-1187
- mmu-miR-1192
- mmu-miR-1195
- mmu-miR-1199-5p
- mmu-miR-132-3p
- mmu-miR-15a-5p
- mmu-miR-16-5p
- mmu-miR-181a-5p
- mmu-miR-1904
- mmu-miR-195a-5p
- mmu-miR-204-5p
- mmu-miR-205-5p
- mmu-miR-210-3p
- mmu-miR-298-5p
- mmu-miR-3089-5p
- mmu-miR-3098-3p
- mmu-miR-3105-3p
- mmu-miR-329-3p
- mmu-miR-340-5p
- mmu-miR-344d-3p
- mmu-miR-344e-3p
- mmu-miR-34a-5p
- mmu-miR-362-3p
- mmu-miR-3961
- mmu-miR-410-3p
- mmu-miR-429-3p
- mmu-miR-449a-5p
- mmu-miR-466a-5p
- mmu-miR-466d-5p
- mmu-miR-466e-5p
- mmu-miR-466f-3p
- mmu-miR-466i-3p
- mmu-miR-466i-5p
- mmu-miR-466k
- mmu-miR-466l-5p
- mmu-miR-466m-3p
- mmu-miR-466o-3p
- mmu-miR-466p-5p
- mmu-miR-495-3p
- mmu-miR-497a-5p
- mmu-miR-503-5p
- mmu-miR-543-3p
- mmu-miR-759
- mmu-miR-9-5p
